GO term: vascular endothelial growth factor receptor 3 binding
Species: Rattus norvegicus
Database: Gene Ontology annotations
Description: Binding to a vascular endothelial growth factor receptor 3.
Identifier: GO:0043185
Synonyms: fms-like-tyrosine kinase (Flt)-4 binding; VEGF receptor 3 binding; VEGFR 3 binding
Parent terms: is a vascular endothelial growth factor receptor binding
Aspect: molecular function
Evidence codes: IBA biological aspect of ancestor; IEA electronic annotation; IMP mutant phenotype; ISO sequence orthology

Genes annotated directly (2):
- Vegfd (vascular endothelial growth factor D): enables, ISO
- Vegfc (vascular endothelial growth factor C): enables, IMP PMID:11683876; IBA; IEA; ISO
